GO term: inhibitory synapse
Species: Homo sapiens
Database: Gene Ontology annotations
Description: A synapse in which an action potential in the presynaptic cell reduces the probability of an action potential occurring in the postsynaptic cell.
Identifier: GO:0060077
Parent terms: is a synapse
Child terms with annotated genes: symmetric, GABA-ergic, inhibitory synapse (4)
Aspect: cellular component
Evidence codes: IBA biological aspect of ancestor; IEA electronic annotation; ISS sequence or structural similarity

Genes annotated directly (5):
- DTNB (dystrobrevin beta): located in, ISS
- IGSF21 (immunoglobin superfamily member 21): located in, ISS; IEA
- LHFPL4 (LHFPL tetraspan subfamily member 4): is active in, IBA | located in, ISS; IEA
- NLGN2 (neuroligin 2): located in, ISS; IEA
- SYT11 (synaptotagmin 11): located in, ISS (part of hippocampal neuron)

Genes annotated directly: located in, IEA (11):
- CEP112 (centrosomal protein 112)
- DAG1 (dystroglycan 1)
- GABRA2 (gamma-aminobutyric acid type A receptor subunit alpha2)
- GAD1 (glutamate decarboxylase 1)
- GIT1 (GIT ArfGAP 1)
- GLRA1 (glycine receptor alpha 1)
- GPHN (gephyrin)
- IGSF9 (immunoglobulin superfamily member 9)
- IQSEC3 (IQ motif and Sec7 domain ArfGEF 3)
- MAF1 (MAF1 negative regulator of RNA polymerase III)
- SLC32A1 (solute carrier family 32 member 1)

Further genes annotated to more specific terms (3):
- NLGN3 (neuroligin 3)
- NLGN4X (neuroligin 4 X-linked)
- NLGN4Y (neuroligin 4 Y-linked)
